# histone mRNA catabolic process

Organism: Homo sapiens
Source: Gene Ontology annotations
Aspect: biological process
Evidence codes: IBA biological aspect of ancestor; IDA direct assay; IMP mutant phenotype

The chemical reactions and pathways resulting in the breakdown of histone messenger RNA (mRNA).

Genes annotated directly (10):
- ATM (ATM serine/threonine kinase): involved in, IDA PMID:16086026
- DCP2 (decapping mRNA 2): involved in, IMP PMID:18172165
- EXOSC10 (exosome component 10): involved in, IMP PMID:18172165; IBA
- EXOSC4 (exosome component 4): involved in, IMP PMID:18172165
- LSM1 (LSM1 homolog, mRNA degradation associated): involved in, IMP PMID:18172165
- MTPAP (mitochondrial poly(A) polymerase): involved in, IMP PMID:18172165
- TENT2 (terminal nucleotidyltransferase 2): involved in, IMP PMID:18172165
- TENT4B (terminal nucleotidyltransferase 4B): involved in, IMP PMID:18172165
- UPF1 (UPF1 RNA helicase and ATPase): involved in, IMP PMID:16086026
- XRN1 (5'-3' exoribonuclease 1): involved in, IMP PMID:18172165

Shown not to apply (4):
- ERI1 (exoribonuclease 1): involved in, IMP PMID:18172165
- TUT1 (terminal uridylyl transferase 1, U6 snRNA-specific): involved in, IMP PMID:18172165
- TUT7 (terminal uridylyl transferase 7): involved in, IMP PMID:18172165
- TUT4 (terminal uridylyl transferase 4): involved in, IMP PMID:18172165

Further genes annotated to more specific terms (12):
CPSF2, CPSF3, CSTF2, LSM10, LSM11, SNRPB, SNRPD3, SNRPE, SNRPF, SNRPG, SSB, SYMPK

Identifier: GO:0071044
Parent terms: is a nuclear-transcribed mRNA catabolic process; is a histone mRNA metabolic process
Child terms with annotated genes: nuclear histone mRNA catabolic process (12)
